PPM1J (Homo sapiens): relations recorded in curated interaction databases

PPM1J interacts with ACTR3 (IntAct/BioGRID) [PMID 27880917]; ADORA2A (IntAct/BioGRID) [PMID 28298427]; BAX (IntAct/BioGRID) [PMID 27880917]; CCT2 (IntAct/BioGRID) [PMID 27880917]; CCT3 (IntAct/BioGRID) [PMID 27880917]; CCT4 (IntAct/BioGRID) [PMID 27880917]; CCT5 (IntAct/BioGRID) [PMID 27880917]; CCT7 (IntAct/BioGRID) [PMID 27880917]; CDKN2C (BioGRID) [PMID 33961781]; CSN1S1 (HPRD) [PMID 12633878]; DPYSL3 (IntAct/BioGRID) [PMID 27880917]; F2RL1 (IntAct/BioGRID) [PMID 28298427]; GPR37 (IntAct/BioGRID) [PMID 28298427]; LGALS14 (IntAct/BioGRID) [PMID 32296183]; NUFIP2 (IntAct/BioGRID) [PMID 27880917]; PLEKHN1 (IntAct/BioGRID) [PMID 32296183]; PPM1H (IntAct/BioGRID) [PMID 27880917, 31663853, 33961781]; PPM1M (IntAct/BioGRID) [PMID 27880917]; PTAFR (IntAct/BioGRID) [PMID 28298427]; RAB10 (IntAct) [PMID 31663853]; SLTM (IntAct/BioGRID) [PMID 27880917]; SMARCD1 (IntAct/BioGRID) [PMID 32296183]; SPG21 (IntAct/BioGRID) [PMID 32296183]; SS18L2 (BioGRID) [PMID 33961781]; SUMO1 (HPRD) [PMID 12633878].
PPM1J interacts with TCP1 (IntAct/BioGRID) [PMID 27880917]; TXNDC2 (BioGRID) [PMID 33961781]; UBE2I (BioGRID/HPRD) [PMID 12633878].